# mesoderm morphogenesis (GO:0048332)

Organism: Danio rerio
Source: FishEnrichr library GO Biological Process 2018
Set type: genes annotated to a Gene Ontology biological process

Genes (25):
- foxa3 (forkhead box A3)
- dand5 (DAN domain BMP antagonist family member 5)
- mespbb (mesoderm posterior bb)
- noto (notochord homeobox)
- mespab (mesoderm posterior ab)
- bmp4 (bone morphogenetic protein 4)
- wnt8a (wingless-type MMTV integration site family, member 8a)
- cdh2 (cadherin 2, type 1, N-cadherin (neuronal))
- dharma (dharma)
- foxa2 (forkhead box A2)
- msgn1 (mesogenin 1)
- foxa1 (forkhead box A1)
- tll1 (tolloid-like 1)
- acvr1l (activin A receptor, type 1 like)
- tdgf1 (teratocarcinoma-derived growth factor 1)
- quob (quattro b)
- sp5a (Sp5 transcription factor a)
- foxh1 (forkhead box H1)
- ndr2 (nodal-related 2)
- mespaa (mesoderm posterior aa)
- tbxta (T-box transcription factor Ta)
- acvr1ba (activin A receptor type 1Ba)
- sp5l (Sp5 transcription factor-like)
- mespba (mesoderm posterior ba)
- dact2 (dishevelled binding antagonist of beta catenin 2)
